# methoxsalen CTD 00006301

Organism: Homo sapiens
Source: Enrichr library DSigDB
Set type: genes related to a drug: targets, kinase assay hits, perturbation signatures and literature links
Resource: http://tanlab.ucdenver.edu/DSigDB/DSigDBv1.0/

Genes (31):
ABCB1 AHR ATM ATR BAX BCL2 BHLHE40 BIRC5 BRCA1 CASP3 CASP8 CASP9 CDKN1B CES2 CHEK2 CYP1A1 CYP1A2 CYP2A13 CYP2A6 CYP2C19 CYP2C9 CYP2D6 CYP3A4 ESR1 H2AX
HAL NR1I2 PARP1 RB1 TNF TP53
